Organism: Caenorhabditis elegans
Source: WormBase anatomy annotations

Genes expressed here (6):
- egl-18 (Putative transcription factor egl-18): WBPaper00004833
- elt-6 (Transcription factor elt-6): WBPaper00004833
- hcp-3 (Histone H3-like centromeric protein hcp-3): uncertain, WBPaper00005281
- hlh-2 (Helix-loop-helix protein hlh-2): WBPaper00002826
- pes-1 (Forkhead box protein pes-1): WBPaper00001926
- ten-1 (EGF-like domain-containing protein;Teneurin-1;Tox-GHH domain-containing protein): WBPaper00025239

Genes expressed here: WBPaper00040986 (25):
- tlp-1 (Zinc finger protein tlp-1)
- swsn-7 (ARID domain-containing protein;SWI/SNF chromatin remodeling complex subunit swsn-7)
- moe-3 (CCCH-type zinc finger protein moe-3)
- isw-1 (Chromatin-remodeling complex ATPase chain isw-1)
- mml-1 (BHLH domain-containing protein;Protein WBSCR14 homolog)
- sdc-2 (Sex determination and dosage compensation protein sdc-2)
- skr-8 (Skp1-related protein)
- F16B12.6 (DUF7747 domain-containing protein)
- B0310.2 (C2H2-type domain-containing protein;Putative zinc finger protein B0310.2)
- ZK185.1 (C2H2-type domain-containing protein;Coiled-coil domain-containing protein 52)
- hlh-26 (Helix-loop-helix protein 26)
- cnd-1 (Neurogenic differentiation factor 1)
- die-1 (C2H2-type domain-containing protein)
- ref-1 (Regulator of fusion ref-1)
- hsp-3 (Heat shock 70 kDa protein C)
- T22C8.3 (C2H2-type domain-containing protein)
- C25D7.10 (TPT domain-containing protein)
- egl-27 (Egg-laying defective protein 27;GATA-type domain-containing protein)
- aptf-4 (Transcription factor aptf-4)
- attf-2 (AT hook Transcription Factor family)
- fkh-4 (Forkhead box protein fkh-4)
- lsy-27 (Zinc finger protein lsy-27)
- tbx-11 (Putative T-box protein 11)
- mep-1 (MOG interacting and ectopic P-granules protein 1)
- lin-13 (Zinc finger protein lin-13)

Structure: ABplaapa
embryonic cell
Identifier: WBbt:0006619
Parent terms: is a embryonic cell
